Organism: Homo sapiens
Source: Probes & Drugs

Targets (8):
- BLM (BLM RecQ like helicase): biochemical pActivity 8.49
- CYP3A4 (cytochrome P450 family 3 subfamily A member 4): biochemical pActivity 6.1
- GMNN (geminin DNA replication inhibitor): biochemical pActivity 4.95
- IMPA1 (inositol monophosphatase 1): biochemical pActivity 5.0
- LMNA (lamin A/C): biochemical pActivity 5.2
- NPSR1 (neuropeptide S receptor 1): biochemical pActivity 4.5
- POLB (DNA polymerase beta): biochemical pActivity 4.55
- TSPO (translocator protein): biochemical pActivity 9.39; cellular pActivity 6.47

Compound: CB34
